PMC2733081__F4
Homo sapiens, Harmonizome dataset PFOCR Pathway Figure Associations 2024

MAPK Signaling Cascade is a Central Hub in the Regulation of Cell Cycle, Apoptosis and Cytoskeleton Remodeling by Tripeptidyl-Peptidase II (Pathway Figure Optical Character Recognition, )

Study: PMC2733081
Link: https://pfocr.wikipathways.org/figures/PMC2733081__F4.html
Set type: pathway
Association: protein-pathway associations extracted from figures in published literature
Measurement: association by literature curation

Genes (8):
PTPRR, ITGA6, MYC, ELK4, E2F4, RPS6KA3, SRF, INHBE
